# regulation of p38MAPK cascade

Organism: Candida albicans SC5314
Source: Gene Ontology annotations
Aspect: biological process
Evidence codes: IEA electronic annotation

Any process that modulates the frequency, rate or extent of p38MAPK cascade.

Genes annotated directly (1):
- PTP3 (tyrosine protein phosphatase): acts upstream of or within, IEA

Further genes annotated to more specific terms (5):
- ASC1 (40S ribosomal protein RACK1)
- CAALFM_C603380WA (uncharacterized protein)
- CHK1 (Chk1p)
- PTC1 (type 2C protein phosphatase)
- SSK1 (mitogen-activated protein kinase kinase kinase)

Identifier: GO:1900744
Synonyms: regulation of p38 cascade; regulation of p38 MAPK cascade
Parent terms: is a regulation of MAPK cascade
Regulates: regulates p38MAPK cascade
Child terms with annotated genes: positive regulation of p38MAPK cascade (2); negative regulation of p38MAPK cascade (4)
